absent fetal ductus arteriosus
Mus musculus, Mouse Genome Informatics, Mammalian Phenotype annotations of single-gene genotypes

absence of the fetal vessel that connects the left pulmonary artery with the descending aorta

Identifier: MP:0010565
Synonyms: absent arterial canal; absent arterial duct; absent Botallo duct; absent ductus Botallo; absent foetal ductus arteriosus
Parent terms: is a abnormal fetal ductus arteriosus morphology

Genes whose perturbation gives this phenotype (1):
- Plxnd1 (plexin D1): Plxnd1<tm1Joe>/Plxnd1<tm1Joe> PMID:15239958
